Organism: Homo sapiens
Source: TFLink, small- and large-scale evidence

Targets (565):
RETSAT, TSEN2, KIAA1328, RPL37, SPAG7, HEMK2, TMEM65, SEH1L, MAP2K1, G3BP2, HSD17B4, INO80C, MCCC1, ELP3, RSPH14, H2BC26, SOD2, SOX7, AANAT, FOXA3, PRC1, HPSE, ZNF195, CDK13, CDNF,
SLC50A1, FDPS, ATF6B, ELP5, CBX8, RHOC, HCFC1R1, S100A11, CSNK1G1, LDAH, TBC1D19, PIGF, PNPLA6, SH2D3C, ZNF33B, ACADVL, NBN, ABHD2, TMEM134, MRPL27, PMF1, RNASEH1, MAZ, ETNK1, LARS1,
SH2D3A, RNF141, ZC3H3, TSGA10, OAZ2, MYOM2, ODAD1, HNRNPH1, LIAT1, FNIP1, TMCC3, PTPN13, ARPC5L, HMGCR, CHCHD3, TMEM87A, CEP70, HSP90AA1, USP8, BDP1, PCLO, C1orf74, RIC8B, ELMOD3, TCAIM,
GVQW3, RARS1, FADS1, EFHC1, CDK10, INO80, TFB1M, TUBG1, TLDC2, PHPT1, HASPIN, ARMC2, IRAK1BP1, GFOD2, SNED1, TMEM143, CCPG1, PIERCE2, ALAS1, PACC1, MSL2, WDR55, SETD9, UQCC5, CFAP96,
CLN8, MTTP, SRRM5, RAB11A, SHLD3, SLC4A1AP, MT1X, GPBP1L1, TMEM62, TASOR2, EHD1, ZNF584, HSD17B12, PGM1, CHMP2A, HOMEZ, RNGTT, LYAR, XRCC5, EFEMP2, HBP1, TTLL4, C18orf54, U2AF2, RAB3GAP2,
FBXL13, LIAS, GRPEL1, BAIAP2, FTO, RBBP8, MKNK1, CDK18, APEH, RSU1, RNF41, CORO7-PAM16, ABCA7, MET, HAUS5, ZNF576, C2orf15, GOLGA5, MRNIP, SPAG16, ASCC3, QTGAL, ATP6V1C1, FBXO15, HEXIM2,
IWS1, IFT70A, IRGQ, SKA1, ERBB3, NME2, SERF2, C1D, NLE1, TMEM222, ZHX1-C8orf76, NUCB1, DDX21, KAZALD1, RBM18, ZNF250, EFNA4, PISD, RSPH3, POLG2, CNOT11, DNAJB12, COX7C, CHERP, STX12,
RPL21, WDR20, GSTO1, EME1, ZSCAN21, CDK5, TOLLIP, SEMA4B, HNRNPK, EXOSC8, CFAP43, RHOA, DIAPH1, DYNLT4, TRIM37, MIGA1, ESYT1, ZDHHC16, OCC1, CRBN, IFT172, NABP2, SELENOK, MDM2, FDXACB1,
PREPL, ATP5F1B, CZIB, FUBP1, MRPS17, RPGRIP1L, SMG9, CLCN6, NPM1, MBLAC2, C14orf119, ATP10B, TIPIN, LARP4, SLC35E3, GUK1, TRMT61B, SYNGR4, ZFP36L2, C1orf226, TMEM250, PCCB, STARD5, PPP2CA, COPS7A,
GPI, NCR3LG1, RAB5IF, NF2, UQCRC1, B3GAT3, COQ10B, SRRT, EIF3K, C16orf46, EXOSC5, SYTL2, KIFAP3, TRMO, DEPDC4, FUS, WEE1, ULK4, MKRN1, YWHAZ, RNF139, HAUS3, UBAP2L, BSCL2, ADPGK,
PPA1, ASB8, TMED1, TIGD4, TRAPPC13, DOCK4, ZBTB45, PI4K2A, GADD45G, MRPL1, SLC33A1, PDRG1, TSN, DCAF7, PSMD3, THAP12, PAPOLA, DNAJB4, LSM4, MAPRE3, LGMN, PDCD6IP, RETREG3, TMEM218, SYMPK,
COQ6, RDM1, UBAC2, ZMAT5, DNAJA3, ZRANB3, SPRTN, STX6, ZBTB49, CARS2, RNF32, DESI1, DNAJC8, KCNK7, FAM220A, ANKRD26, CNDP2, PPFIA3, PCM1, PPP2R3B, GANC, CHD4, MBD4, GMNN, MRPS27,
TMEM179B, TAF13, BTBD19, PRKCSH, MRPL55, HIP1R, FITM2, KIAA1191, CTDNEP1, EIF3M, ELOVL1, IMPDH2, INTS13, MAGOHB, CSNK2A1, TPGS2, EPRS1, RPL9, WDCP, PTEN, SETDB1, GSS, HNRNPA0, CCDC30, THAP8,
STARD6, CDIN1, DNAJB1, SLC25A51, ATP5MJ, ABCF2, DELE1, NDC80, NBPF1, HSPA14, BCKDHA, MRPL44, PCSK5, MCOLN1, XRCC2, FICD, PPM1F, TP53I3, MTHFR, SETD4, ZNF514, MVB12A, CEP41, SCAF11, EIF3E,
TIMELESS, USP14, HILPDA, PARP2, NAXE, POU2F1, AP1S1, GAB1, SF3B1, XRCC6, POLN, STAT2, MAP3K14, RSPH1, IFT122, ZBED5, SLC4A2, NME1, OSGEPL1, ABITRAM, IARS1, UFSP2, CORO7, USO1, METTL4,
CHD2, FZR1, RAD52, DPP8, CALCOCO2, ARF4, GIPC2, NMRAL1, ATAD1, PRMT5, DDIAS, ZHX1, LINS1, ELP1, KIAA0825, GPR39, RPP14, TP53BP1, NDC1, PINX1, PCGF1, BAG6, S100A6, ACAP2, TCTA,
HMGN1, LRRC56, TMEM144, VTA1, ALG5, CHURC1, LRRC23, PIK3C2B, NCBP2AS2, LTAP1, RAB10, UBXN7, P4HA1, PRR13, EPS8, HMOX2, ATP5ME, MAN1B1, WDR62, PSAP, OSER1, DENND4A, PBRM1, TRIAP1, GOPC,
THOC6, TFG, ATP6V0D1, ZNF862, CENPW, HACD3, PPP2R1A, BST2, C19orf47, NIPA2, ZBTB17, MYL5, CHURC1-FNTB, PLD3, SCYL2, G3BP1, MAP4K1, MYCBP, DLG4, DYNLT1, DNAJC14, HNMT, GCC2, KALRN, FOXN2,
DCP1B, TIMM21, NDUFB3, NANP, SMG7, IQCC, TPRG1L, DNMBP, RNPC3, NCBP2, UIMC1, WDR6, ATP8B1, ZNF593, CTDSPL2, MRRF, ACP1, CFAP68, ERCC1, DNAJC3, PKN2, FAM185A, CEP152, TPT1, SH3YL1,
XPR1, NFX1, AKAP9, RPF2, TBC1D8, PPP5C, TTC5, RSBN1L, STARD3, CACUL1, NME9, HOXB7, TIPARP, POLR3G, TECR, SLC12A9, SUPT7L, UBE2O, ABT1, SAP18, VPS13A, MACROD2, EXOC8, HRAS, ARFIP1,
TRMT10A, MYSM1, MAPK10, HEXIM1, SDCBP, SYN2, CDK4, ANKHD1, EDEM3, DYNC2I1, GSDMD, USP40, SRSF1, KICS2, MARCHF3, DNAL1, HTD2, FXYD5, TOP2A, ODAD3, TULP3, ARMC10, ZC3H10, TMEM69, CRIPT,
WDR73, EPS15L1, B9D1, DHRS7B, TOMM34, SEL1L2, FAABTP, KNL1, RRM2B, DVL2, PDLIM5, PPRC1, SAE1, EFR3B, TNKS, ADAM10, IPO11, AATF, SSBP2, AP1AR, WASHC4, RABGEF1, GATC, TIMM8A, ANKHD1-EIF4EBP3,
ARF3, CCDC34, WDR35, GAPDH, EXOSC1, FBXW7, ZNF277, EID2B, TRIM23, RFX1, RFX2, LZTFL1, OCIAD1, PRCP, SLTM

Transcription factor: HOXB6 (homeobox B6)
